# WAY-605425

Organism: Homo sapiens
Source: Probes & Drugs

Targets (17):
- THRB (thyroid hormone receptor beta): biochemical pActivity 5.45
- MEN1 (menin 1): biochemical pActivity 5.0
- ALDH1A1 (aldehyde dehydrogenase 1 family member A1): biochemical pActivity 5.45
- LMNA (lamin A/C): biochemical pActivity 4.45
- HPGD (15-hydroxyprostaglandin dehydrogenase): biochemical pActivity 4.55
- HSD17B10 (hydroxysteroid 17-beta dehydrogenase 10): biochemical pActivity 4.5
- L3MBTL1 (L3MBTL histone methyl-lysine binding protein 1): biochemical pActivity 6.1
- FBXO3 (F-box protein 3): biochemical pActivity 5.25
- MAPK1 (mitogen-activated protein kinase 1): biochemical pActivity 4.6
- KDM4E (lysine demethylase 4E): biochemical pActivity 5.7
- GAA (alpha glucosidase): biochemical pActivity 4.6
- HTT (huntingtin): biochemical pActivity 4.95
- KMT2A (lysine methyltransferase 2A): biochemical pActivity 5.0
- RAC1 (Rac family small GTPase 1): biochemical pActivity 4.34
- SKA: biochemical pActivity 4.99
- TP53 (tumor protein p53): biochemical pActivity 4.6
- MAPT (microtubule associated protein tau): biochemical pActivity 4.82
